17711579-Table1b
Homo sapiens, Harmonizome dataset GeneSigDB Published Gene Signatures

Study: PMID:17711579
Link: http://genesigdb.org/genesigdb/signaturedetail.jsp?signatureId=17711579-Table1b
Set type: PubMedID
Association: gene-PubMedID associations by PubMedID of publication reporting gene signature
Measurement: association by data aggregation

Genes (11):
LATS2, ABCC4, TNFAIP8, NEO1, CHEK2, SLC7A6, BIRC7, HIPK2, IRAG2, IL15, CEBPA
